Organism: Homo sapiens
Source: GenCC gene-disease validity submissions

Genes (1):
- NDUFS6 (NADH:ubiquinone oxidoreductase subunit S6): strong (autosomal recessive, Labcorp Genetics (formerly Invitae)) PMID:107932 PMID:15372108; strong (autosomal recessive, PanelApp Australia) PMID:15372108 PMID:19259137; definitive (autosomal recessive, Natera)

Disease: mitochondrial complex I deficiency, nuclear type 9
Identifier: MONDO:0032615
